ZNF284 (zinc finger protein 284)
Homo sapiens, ChEA3 tissue library, brain

Content: genes co-expressed with the factor in samples of this tissue

Co-expressed genes (300):
TLK1, TECRL, C6orf62, INTS6, CSNK1A1, NXNL2, MMS22L, LDHAL6CP, LINC02898, PPP1CB, ANKRD10, ARID2, IGDCC4, TMEM33, RP4-635E18.9, RDH16, SPATA6L, MCTP2, ETNK1, LCLAT1, ZNF286A, RP11-460G11.2, EIF4E, UGT2A1, RP11-307A17.2,
IAH1, NHSL1, SLX4IP, PAFAH1B2, ACSM2A, IYD, FAM76A, STRN3, ADH4, AKR1B15, SRSF6, TRAPPC3L, SNRPGP10, KLHL28, RP11-113D6.10, TOR1AIP2, HTN1, TFPI, LSM12, CHP1, SOX4, EYA3, OLA1P3, CYSLTR2, DCUN1D4,
HTRA4, AL365202.1, TPH2, NUP107, C1orf56, CFAP69, DCLRE1C, SLFN12L, AASS, RO60, RP11-453N18.1, AP002962.1, PDE6A, RIN2, TRA2A, EFCAB3, MCOLN3, ALPK1, CAPZA1, PARP15, RP11-153M7.3, TCF23, TOB1, ZC3H11D, PTBP2,
CASP2, GADL1, DELEC1, REXO1L1P, AC006042.8, ARF6, G6PC1, KCNE4, SHISAL2A, PAN3, PRDX3, TMPRSS4, RP11-203I2.2, MTPAP, AEBP2, GGT6, WTAP, TNFRSF9, TEX35, OCLN, ARHGAP15, CNOT9, GTSF1, FANCB, CTD-2554C21.2,
CASP14, THOC2, SRGAP2C, BAG4, VNN3P, F2RL3, HCAR1, RP11-30B1.1, LYL1, SAR1A, FBXO48, SUCLG2P4, FER1L5, NBPF14, MAPK1IP1L, SRSF3, MEIOB, UGGT2, UGT1A1, MDM4, SLC35F1, CLEC17A, KCNA7, RP11-646I6.3, MYOM3,
HSD17B2, CYSLTR1, CRACR2A, SET, DPYSL2, TIGD1, CCL28, MIER1, TBL1XR1, RP1-76C18.1, PPIP5K2, POTEC, GALR1, PTGIR, RP11-259P15.4, TMEM41B, ZNF714, ACSM2B, NIBAN3, ANKLE1, TMEM154, RAD52, ADNP, EPPIN, RFTN2,
ADGRE2, SLC5A1, NLGN4Y, AMD1P4, HNRNPH1, KCNK6, B3GALT1, ASB3, RP11-749H20.3, TMEM236, GUSBP3, SCART1, RP11-286N22.8, SLC7A9, CA5B, EVI5, ZNF969P, HTN3, ATP10B, RP11-526A4.1, ANP32E, CBR4, CABP4, SLC14A2, SULT1C5P,
NFIA, ASB4, GOLGA2P11, KIR3DX1, C3orf70, RP11-572P18.1, PRRG4, PUS7L, ALG10B, PKD1L2, EYS, BARD1, NFIB, SERINC5, NANOG, GSG1, HAT1, SRGAP2B, PDS5B, RGS13, CTCFL, XRRA1, MIR1915HG, KLRK1, RP11-74M13.4,
SSR1, TTC39C, RP11-268I9.1, ZFP42, PTEN, MYCBPAP, ZNF587, SKIDA1, HELLS, CTC-281F24.3, RANBP17, RP11-484L7.2, ORC4, SIGLEC10, CCDC122, IKZF3, UTS2B, TCAF2, HPSE, AC008072.1, BROX, CEP162, FANCD2, RP3-520B18.1, DUXAP9,
TRIM73, SYNC, TPTEP1, RP11-234B24.6, OR7D2, RGPD5, BCL11A, SYT14, RP11-455G16.1, KCNE1, HELB, MRPL42, THUMPD1, LRRC74B, THRAP3, PGBD2, PCDHA4, SPDYE11, CDKAL1, FOXL2NB, DYNAP, ZNF43, KLRD1, SLC25A45, NR2C1,
RP11-169L17.3, H2AZ1, GTF2IP7, GCSAML, SEC22B, MARCKSL1P2, MTF2, PSMB5, XKR5, CTTN, BAZ2B, PHIP, NPAP1, C18orf54, GLYATL1, CASP10, RNF217, GNAI3, PTPN7, SLC22A25, POU5F2, PRKD3, NUDT19, PINLYP, SPDYE9,
INSL6, C2orf68, SDCBP, SACK1F, SAR1B, MORF4L1, PPP6R3, GIPR, EIF1AY, ZNF665, ZNF286B, GFI1B, SGPL1, SPDYE8, PLA2G4D, LPAL2, APELA, IQCF3, SALL3, ZNF814, RP11-568K15.1, POGZ, RALGAPA1P1, TMEM209, CA5A
